Relations of Homo sapiens TRAP1 in MSigDB transcription factor motif sets, through Pathway Commons

TRAP1 has its expression controlled by ATF2; ATF3; CREB1; E4F1; ESRRA; JUN; RORA; SF1.